GO term: chromosome, telomeric region
Species: Bos taurus
Database: Gene Ontology annotations
Description: The end of a linear chromosome, required for the integrity and maintenance of the end. A chromosome telomere usually includes a region of telomerase-encoded repeats the length of which rarely exceeds 20 bp each and that permits the formation of a telomeric loop (T-loop). The telomeric repeat region is usually preceded by a sub-telomeric region that is gene-poor but rich in repetitive elements. Some telomeres only consist of the latter part (for eg. D. melanogaster telomeres).
Identifier: GO:0000781
Parent terms: is a chromosomal region
Child terms with annotated genes: chromosome, subtelomeric region (1); chromosome, telomeric repeat region (11)
Aspect: cellular component
Evidence codes: IBA biological aspect of ancestor; IEA electronic annotation; ISS sequence or structural similarity

Genes annotated directly (8):
- A0A3Q1MGF7: is active in, IBA
- NBN (nibrin): colocalizes with, IEA | located in, IEA
- A0A3Q1MFW6: is active in, IBA
- KASH5 (KASH domain containing 5): is active in, IBA | located in, ISS; IEA
- ATRX (ATRX chromatin remodeler): colocalizes with, IEA | located in, IEA
- ERCC1 (ERCC excision repair 1, endonuclease non-catalytic subunit): located in, IEA; ISS
- NSMCE2 (NSE2 (MMS21) homolog, SMC5-SMC6 complex SUMO ligase): located in, IEA; ISS
- TP53BP1 (tumor protein p53 binding protein 1): colocalizes with, IEA | located in, IEA

Genes annotated directly: located in, IEA (54):
RAD51, RAD50, TEP1, WRAP53, HAT1, SMG6, TNKS, TFIP11, PIF1, DMC1, HMBOX1, LRWD1, EME2, ZBTB48, CTC1, ZNF524, SMC6, SETX, LOC100141128, HDAC2, SUN2, TINF2, TNKS2, MUS81, RECQL4,
NSMCE4A, SIRT6, RBBP4, RTEL1, EID3, XRCC5, WRN, TERF1, TEN1, TERB1, CHD4, DNA2, KDM1A, ACD, MRE11, DAXX, SMC5, ERCC4, ZNF827, PML, RIF1, TERT, TERF2, DCLRE1B, ZBTB10,
BRCA2, SIRT1, NSMCE1, POT1

Genes annotated directly: colocalizes with, IEA (18):
- BLM (BLM RecQ like helicase)
- CHEK1 (checkpoint kinase 1)
- CHEK2 (checkpoint kinase 2)
- FEN1 (flap structure-specific endonuclease 1)
- GAR1 (GAR1 ribonucleoprotein)
- LRIF1 (ligand dependent nuclear receptor interacting factor 1)
- ORC1 (origin recognition complex subunit 1)
- ORC2 (origin recognition complex subunit 2)
- POLD1 (DNA polymerase delta 1, catalytic subunit)
- POLR2B (RNA polymerase II subunit B)
- PPP1CA (protein phosphatase 1 catalytic subunit alpha)
- RAD17 (RAD17 checkpoint clamp loader component)
- SLX4 (SLX4 structure-specific endonuclease subunit)
- THOC2 (THO complex subunit 2)
- THOC3 (THO complex subunit 3)
- THOC5 (THO complex subunit 5)
- THOC6 (THO complex subunit 6)
- TOX4 (TOX high mobility group box family member 4)

Genes annotated directly: located in, ISS; IEA (6):
- DHX36 (DEAH-box helicase 36)
- RAD51D (RAD51 paralog D)
- RNF8 (ring finger protein 8)
- STN1 (STN1 subunit of CST complex)
- TERB2 (telomere repeat binding bouquet formation protein 2)
- TERF2IP (TERF2 interacting protein)
